serine phosphorylation of STAT protein
Mus musculus, miEAA, miRPathDB GO Biological process mature

microRNAs (2):
mmu-miR-127-3p mmu-miR-582-3p
